Disease: Nager acrofacial dysostosis
Species: Xenopus tropicalis
Database: Alliance of Genome Resources disease annotations
Description: An acrofacial dysostosis characterized by underdeveloped cheek bones, very small lower jaw, cleft palate, defects in the middle ear, absent eyelashes, and a notch in the lower eyelids called a coloboma, in children.
Identifier: DOID:5768
Synonyms: acrofacial dysostosis 1, Nager type; Acrofacial Dysostosis, Nager Type; AFD; AFD1; AFD, Nager type; Mandibulofacial dysostosis, Treacher Collins type, with limb anomalies
Parent terms: is a acrofacial dysostosis; is a Mandibulofacial Dysostosis
Evidence codes: IEA electronic annotation

Associated genes (1):
- sf3b4 (splicing factor 3b subunit 4): implicated via orthology, IEA based on SF3B4 (Hsa)
